# H3K36me3_iPS DF 6.9

Organism: Homo sapiens
Source: Harmonizome dataset Roadmap Epigenomics Histone Modification Site Profiles
Set type: histone modification site profile
Association: gene-histone modification site profile associations by modification of histone near gene in cell or tissue
Measurement: histone DNA-binding by ChIP-seq

Genes (2097):
BSN-DT, ATP6V1C2, CHCT1, SNORD101, MTNR1B, HOOK3, SNRK, NTF3, RNF169, SNORA56, HSF5, LEMD2, DTX2P1-UPK3BP1-PMS2P11, SS18, ANKRD44, FOXA3, SOX9, LOC100506804, PHACTR4, SNORD1A, ZDHHC4, LCOR, GUCY1A2, FRMD3, HNRNPK,
KRIT1, MIR2682, ZRANB2-AS1, ZNF839, RASIP1, TMEM175, ELOC, MOCOS, SNORA64, SNORD33, CMPK1, KIF19, C10orf88, RTN1, SOD2, CDC27, LINC01465, C4orf46, TMEM263, MIR17, ATP6V0A2, EFR3B, ME1, NUDT3, PPM1K,
FAM24B, ILDR2, PRELID3B, ZFC3H1, TSPAN5, ZNF767P, CDC42BPB, FBN1, ARID4A, CDK4, CMTM7, ZNF592, SNORA74B, PPA2, FZD4, CNGB1, ARRDC2, IGFBP3, HMGA1, MED17, DSTN, ARMH3, MIR1247, COQ8A, TIMCC,
CSF2RA, CHST5, MARCHF5, GPR176, LINC00612, SNORD71, LOC286189, ZNF514, KANK3, COLEC12, SLC22A11, SNORA71E, RNF126P1, PAK5, MTDH, MIR378D2, ANKRD13C-DT, MZT1, VPS13D, SEC61B, THAP2, PCDHAC1, THRA, PDS5A, C2orf72,
FNBP1, LHFPL2, BARHL1, CHN1, SFSWAP, APBB2, KSR2, MPC1, CRTAC1, MIR146B, CDH22, ZNF441, FAM174A, STK38, GNA14, PNOC, ZC3H10, PIM2, FAM110D, PAIP2B, DNAAF9, DNER, CHCHD6, LY75-CD302, ZNF638,
NMT2, SMCHD1, ALPG, POLL, RNF138P1, PLCL1, SH3BP4, KCNC3, PCNX3, PPP2R5C, CYB5R5, HLCS, ZFAND2A, FAM135B, TASOR, SSR4P1, MIR1283-1, MIR4313, NEFL, RRAGD, GNRHR2, TTC28, CCDC18, SLC38A10, NPC1,
ETFDH, PARD3, EPHA5, LOC113230, NIM1K, SNCG, ANG, CHPT1, VRTN, PRSS55, ZFR2, MIER3, TRIM66, OTUD1, LRR1, SAP30L, FGF4, PLK2, IGSF11, EPB41L4B, ZC3H8, MTRR, ATP5MJ, HABP4, UBE2E2,
PAPSS1, CACHD1, CTNND2, ERVMER34-1, NUMB, CAMK2D, SLC30A1, UNC5C, MIR941-4, PAN3-AS1, DESI2, GJC1, RAB33B, TLE1, IMP4, JDP2, ABHD2, AGTRAP, SERINC5, IL12A, SLC1A1, MCM3AP-AS1, MLNR, SNORA33, ZNF385A,
MIB1, SLC35F3, VSX1, RPS13, APAF1, CDH1, VSX2, ABHD6, MAP3K3, MTMR7, UBP1, SACK1E, EML4, VAC14, DYNLT2, FARP1, LOC100507472, TRIO, PDE4B, CLN6, TCF12, GID4, LRFN4, ZNF367, VSTM4,
TNFRSF11A, SNAP29, REEP5, PANX1, ABHD17C, MIR3064, ADCK1, STT3B, LDB1, MIR941-2, KRT7, RNGTT, ULK2, CD177, ZNF654, HS6ST3, FZD10, RASSF10, LAMP1, TM4SF5, LAMA3, PNMT, ATP5MC3, UBE2J1, JCAD,
DACT3, SS18L2, CLDN1, CITED2, LOC100506023, CD44, MBP, RAPGEF5, PPM1H, HSH2D, TXN, ADPRHL1, ISCA1, WDR27, FAM78B, TRIM71, NRG2, FFAR4, MIR4284, TCF24, BIK, MYL3, SNRNP200, TLR2, FRG1BP,
CMTM4, DSP, CAMP, LOC100506368, ZNF470, ZNF697, MIR30C1, KRTAP5-2, GLI3, BZW1, ATP11A, BMP6, MGLL, SLC25A48, PAX1, ANKRD18B, ADD1, DAPK1, CYB5A, OXCT1, DRD1, RNF150, NPAS1, GIPC2, ISL1,
MIR3150A, PRKAB2, IKZF5, USP38, NOA1, ENTPD3, GJB3, TMEM106C, AKR1E2, LOC440461, TRAPPC9, SLMAP, ZCCHC14, ZFP36L2, AP3M1, KMT2C, PCOLCE, PHC3, OSBPL6, GLS, HEYL, SMIM13, GNG12, MIR4522, SUSD1,
ETNPPL, PLCB1, MIR3150B, BOLL, GALNT10, MIR675, KPNA3, MAP4K5, DAPK2, QSER1, IPO7, IER5, LRRC8D, DORIP1, ZNF808, DIPK1C, TP53INP1, NT5DC3, TMEM132C, DPH7, NKAIN1, PDGFRL, ITGB3, ZNF790, CLCN7,
ARL6IP6, INPP1, GNAS-AS1, ATL1, S100A16, NECTIN3, MUM1, FUBP3, FSD1, TMEM163, SFMBT2, MIR19B1, CD58, SH3GL2, SLC16A6, EMC10, KCTD11, KIF6, LRRC25, NUP153, KCNMA1, KTN1, RETREG1, HLX, APLP2,
ZFP1, RPL26L1, FGD3, TTC28-AS1, IFT54, TFRC, GALNT14, PRCC, ENOSF1, F2RL1, SNORD78, SGPP2, MCTP1, ALS2, CELF6, PEAK3, RETREG2, SPC24, SEZ6L, OAT, ANKRD18DP, MIR369, RASEF, LRCH1, GMPS,
EIF2AK3, GRM7, SYNC, SPEN-AS1, SNORA5A, MAP1A, SENP3-EIF4A1, WHAMM, SPAG5, LOC401320, NOL4, PLEKHD1, FOXG1, SNORD21, CDS1, CYB5D2, ADD2, DYNLT4, ZNF609, MRPL40, NFYC, KCNK5, PTPRJ, DCAF16, LOC401010,
PRICKLE1, TYRO3P, LOC494127, EID2, MIR499B, NUDT4B, FAM167A, ANKRD11, IRX3, SNORA67, OVOL2, SPON1, PPP3R1, INS, SYN3, FABP5, PTPN14, HTR1B, MIR337, PRKAR2A, MANBA, AAK1, THNSL2, ITSN2, AFAP1L2,
ACADL, RBFOX1, FAM219A, ZNF213, FRAT2, TJP2, TACR1, FAM124A, NUDT19, CES3, IL6R, BBOF1, MIR4429, SPRTN, FADS2, MIR24-2, DDX17, GPX4, EIF4G3, FAM47E, SEMA5A, SIPA1L3, ACADSB, CCDC88C, GIPC1,
CDKN2B-AS1, BACE2, HACD1, USPL1, KCNK12, DLEU2, SHISA2, CLIP4, TMEM38B, PIK3R2, ADAM23, LAMC3, ZNF622, SEC24A, HSPD1, PEX11B, SNORD116-25, ZG16, CCNA1, LOC643339, ADAMTS5, CPXM2, SNORD35A, TKT, METTL23,
SLX4, TRIM2, ZHX1-C8orf76, POMC, HAGHL, LMX1A, ZMYM2, RUNDC3B, ZMYM5, LINC00588, CDO1, ENOX1, PPIA, BORA, ARK2N, LTB4R2, SNORA70G, USP10, SORBS1, MCMBP, MAP3K21, TXNDC5, SRRM1, ALKAL2, AKAP9,
TXNRD2, NMU, SIRT1, RILPL1, MIR3126, F2R, PRMT1, APOB, PPM1F, MLLT3, WDHD1, GREM1, PITX3, MIR877, CUX1, PSPH, ANKRD13A, NEUROG2, NEUROG1, ALG11, NKX1-2, CUL1, ACP4, CKAP5, ZNF326,
MIR4253, AGPAT1, MCOLN1, DSCC1, DMRTC2, CEP43, CEP57, DOCK9, FAT4, LY75, RNMT, STIP1, CNOT6L, ZNF76, THRB, DDHD2, GTF2I, KIT, TMEM98, ASH1L, CNIH4, BASP1, SLC35A3, MAPK3, PKNOX1,
GCOM1, NICN1, FIGNL1, DDX11L2, NPAS2, ANKMY2, GPATCH11, WAPL, KATNB1, MAN1A1, LIF, CLCC1, NETO2, RCHY1, LRWD1, PDE8A, HECA, SLC7A9, TRPC1, CDC50A, ZPR1, AADAT, KDM7A, PNPO, LARP1B,
CXCL12, GLUD1, LIG4, CIC, KLF7, THBD, STRADB, ZFAND4, ZNF26, TMED5, ZGLP1, KRT72, MSL2, RNF6, LOC100507346, RUSC1-AS1, FLJ36000, FLYWCH2, CEBPD, DAP3, PDLIM1, BMPER, NTNG2, BOLA3-DT, PPP1R7,
SNORD65, MIR4515, GPR137B, CADPS2, ELANE, SLC35F1, MAPK6, KIF1B, SNORD115-31, CDC42, HIRA, POU3F1, JOSD1, RASGRF1, MACROD1, RNASET2, L3MBTL1, APRG1, RSU1, HACD3, POLR2F, CD47, DENND5A, TIAM1, UTP23,
SLC71A1, HIP1, ROPN1L, SIK2, MICU3, ST6GAL2, WWC2, ATP6V1C1, COX7A2L, MYCBP, MCM3AP, MIR4453HG, ATP11B, TMEM231, EPC1, KMT2E, CEP192, PTGR1, TTLL2, ADAM12, KCNG3, ANGPTL7, CHAF1B, NUDT4, RNPEP,
TMCO6, LFNG, ARFGAP3, ARHGAP12, WFDC2, LOC641367, ENO4, MIR320E, RRM2B, MAP2K5, FAM53A, MIR409, TOP6BL, DCBLD1, SNHG10, FUT6, TPST1, ZDHHC14, CYB561, SLC39A3, ANKRD63, COL9A3, LOC399815, MYLK3, CPEB1,
ERMARD, ARFIP2, ALDH5A1, NWD2, KIAA1217, CYSTM1, SV2B, DRD5, TMC4, TBCA, SNURF, SLC35A1, RBP4, ITGB1, TMEM229B, SPIRE1, TM9SF1, TMEM268, ZNF655, ODAD1, C19orf12, TAPT1, SENP5, PRDM6, RCC1L,
TMEM238, PRKAG2, MIR496, ULK4, TRAK1, ADAMTS8, FRMPD1, SCN3B, GGA2, KCNV1, AGPAT5, SAR1A, INPP5E, ADAT2, HDIP1, ANKK1, IRX6, MARVELD3, EEF2K, NKG7, GAK, GRK3, NAA15, TRAK2, RALA,
NDUFB9, TSPAN14, ANKRD35, NKX2-1, SYDE2, MIR187, CEMIP2, KLHL2, KIAA1958, ALDH1B1, ABHD13, SLC10A4, RPS27L, ZFR, LYN, CYTH3, ZNF663P, ATG2B, ZZZ3, LOC100129316, MIR186, NUP210, TMEM135, CCND3, COA8,
FGF22, BTBD9, SCARB2, INSYN2A, ADAMTS7, INPP5F, LRP6, REST, IFT25, MAP3K8, ZNF518B, PIANP, MOCS3, RELN, SMG7-AS1, GHRHR, APOC1P1, TEX30, LRRC57, PAQR8, GMPR, SNORD15B, FAF1, LEKR1, MRS2,
DLGAP1, FKBP9, PHYHIPL, RTF1, MIR380, SPTLC2, BAIAP2L2, MAFB, MYO5B, EIF5A2, MIR4747, LVRN, TBCEL, KL, ISM2, ATP2A3, MIR3614, SNORD51, UHRF2, NOP9, H1-10-AS1, CD276, FANCI, KRT82, NOG,
NYNRIN, POU3F3, PMS2P4, PRR23C, FAM24B-CUZD1, TCERG1L, POMK, PDCD7, DCTN5, ZNF558, ARHGAP20, CENPV, FAM217B, SHPK, NID1, MIR941-3, CAND2, CNNM2, IRX5, VSIG10, LRRC4, MTSS1, WFIKKN2, MTUS1, RREB1,
ZNF706, TNK2, PFN4, TFDP2, ZBTB11, GOLGA5, WSB1, ITGB5, RICTOR, ANKS1A, MAP3K1, ASF1B, VILL, IFT27, STOML2, CAAP1, ISLR2, FOXP2, CMTM2, ZNF189, OSM, MSH6, MUS81, PITPNB, SLCO3A1,
MACF1, WEE1, SLC49A4, ZNF875, PPP1CC, SERP2, SAMD8, HOXD11, LOC100132891, SMYD4, PDE6D, GRSF1, SLC35D3, SDK2, STAU2, STOM, RAD51C, DONSON, CMTM1, MIR140, NOXA1, REV3L, NPBWR2, NADK2, CCDC40,
LY6S-AS1, ACTR2, INO80, SNAI1, LOC100130987, PDIA4, STK16, EXT2, TRIAP1, CNN3, ARRDC1, ZNF232, FNBP1L, MYBL2, TBC1D9, IGFN1, PCMTD1, ASXL2, ST18, ALAS1, TAS2R4, EXOC2, MAP3K4, LRFN2, EIF3J,
MIR4647, CHRD, SLC16A14, LSS, RAB18, SCUBE3, CPSF3, KTN1-AS1, TUB, LCK, PANK2, CTBP2, YPEL3, FADS6, CRYBG1, ACTL6B, RELCH, FAM120A, PRDX6, NXN, MRPS23, DICER1-AS1, MCM7, SERBP1, GPR157,
ZBTB5, BCL2L11, ISOC1, PTEN, SEC14L2, GEMIN8P4, ACBD6, FBXL5, ADAMTS20, WSCD2, NGRN, GAD1, SHF, GRIN2A, NALF1, OR2B11, PSMD5, PSME3, NAP1L5, NFATC2, ACVR1, ERI3, SEC24B, NID2, PPP2R5A,
PLEKHA8, EPB41L4A, RO60, ATXN1, CDK19, SLC25A35, PAWR, ATOSB, CERS6, EPB41L3, GPR161, ASXL3, MIR3658, PRRC1, TBC1D10B, KDR, CACNA1D, AUTS2, ME2, UBR5, CAND1, DGKE, TRIP10, SAMD15, ABHD18,
ST8SIA5, HSPB2-C11orf52, MIR1827, WTAP, LOC100272217, SMC1B, HP1BP3, CALHM3, NCAPG, NPPB, THAP12, DOCK5, EIF3A, THAP6, TJP1, MIR3907, NXNL2, TRIM65, CREG2, DUS2, PTPN9, NFS1, TEX14, GIGYF2, SRP68,
OXER1, RAB11A, RBM14-RBM4, MAPRE3, CT62, MIR519B, PBXIP1, GALR1, TLX2, PSMG2, DDHD1, SORL1, PACS2, RNASE1, CD8A, DNAJA4, IKBIP, ARL4C, CSMD2, CHRDL2, TMA7, BTBD10, SPECC1, LHFPL3, DHRS4,
MSRB3, SNORD117, RNF11, RPL22, ZC3HAV1, MOB3C, DENND2C, ZCCHC2, PDE10A, TMED8, LOC100128573, ABCA3, HMGB2, COCH, WDR4, MIR4721, UBA2, CRTC1, CNTFR, CALM2, TOR3A, PTPMT1, CLDN23, ZNF17, TMSB10,
TCHP, BOLA3, DLGAP3, UQCRH, MAPK4, GALNT4, HS3ST3A1, PPARGC1B, DNAJC13, HMGCR, CREB3L3, ATP1B3, UPB1, CFAP90, IMPA2, HAUS2, CFAP298, CPSF4L, RGS17, YIF1B, SOX5, STX11, OXSR1, SOX11, S1PR3,
SNORD115-39, LRRC49, TPT1, CHST10, SMAGP, ANGPT4, N4BP2, PABPC1, TAF2, DENND4B, ST20, MYZAP, MAPK1, FBXO22, THOC7, ASAH2B, ACER2, DARS1, SLC6A2, GARRE1, SPECC1L, APP, RBX1, LRP2, TMCO4,
ACSS1, MIR4517, MYO18A, PCID2, EXOC8, BSN, SNORA71D, INS-IGF2, RNF19A, GALNTL6, HNRNPA0, MIR2392, KDM2A, NEUROG3, ATOSA, SORD, CDK13, MST1P2, SNORD57, TACR2, MIR3936HG, BCAT1, MAP3K20, SOBP, MAGI2,
LOC100130880, PPP3CA-DT, CST13P, FLJ43879, MT1G, EFCAB6, PDE7A, SPAG9, STAG3L4, KRTAP10-1, TP53INP2, SMAD7, NAA25, PAPLN, SETD1A, C2orf15, GLCCI1, MIR20B, VAPA, SNORA28, PDE12, ENTPD5, AFDN-DT, CSNK1A1L, PTPRE,
SAP130, RFXANK, PAXBP1-AS1, MRPL50, RTF2, SLC22A12, HNRNPF, OLA1, ATF4, PI4KA, URB1, UGCG, NCKIPSD, LOC100287036, AFDN, NPM2, SMAP1, RBM14, ZNF345, BTBD1, SDHB, TNKS2, TMPPE, MVD, GGNBP2,
STXBP6, IGF2BP1, NUCB2, STIM1, SLC31A1, DSTYK, APPL1, SEC14L6, KCNK3, NDUFAF7, PLEKHB1, PMS2CL, WDSUB1, CFAP73, KIF23, RRS1, MIR19A, CCNDBP1, DUSP5, LGR5, C22orf23, BARX1, PPP6C, HPCAL1, TARBP1,
MACROD2, CACNA1E, SNORA5C, ANAPC13, ZFAND3, ADGRG6, DENND6B, BTG1, SLC16A1, TBX20, ZBP1, PRDX2, SDHD, CLTB, DIMT1, SNORD77, PDK1, PSEN2, BNC1, HNRNPD, OSBPL8, PDE3B, SLC15A4, EIF1AD, CACNG5,
PAQR9, RANBP9, MIR412, KIF2A, LANCL2, TCF20, UBE2QL1, PCSK6, LDLRAD3, RNF167, MARK1, ZNF667, SNORD58A, TBX4, OSGIN2, CPNE8, ECT2, NPTX2, GOLGA8B, PMF1-BGLAP, ARPC3, SH3GL3, FSTL1, SERAC1, SSX2IP,
MCOLN2, ETF1, BCL2L10, ZNF821, YBX3, GLDN, HCRTR1, VPS37B, SNORD58C, CKM, LRBA, HDGFL3, MIR518C, ZNF582, MRPL37, P4HA1, TULP3, OSBP2, PSMA1, PLXNA4, DNAH10, GZF1, TM4SF19-DYNLT2B, SLTM, OSBPL3,
GTF3C4, URB1-DT, KCNG1, KCNS3, FOXQ1, ALPL, DCAF6, MEDAG, MPLKIP, MFSD6L, SCRN1, UBAC1, WASF1, ZNF652, RSRC1, CD320, QKI, SIGLEC12, GOLGB1, RIN1, C5orf24, WIPF3, DYNLT1, CUTC, UBE2L6,
HES4, RPL5, SCAMP5, PKD2, NAA30, SH3GLB1, KCNJ3, MAN1B1, STAG1, TMEM222, USP36, AMIGO3, SLC9D1, KIFC3, COL23A1, SBK3, C1QTNF4, HOXC10, IFNAR1, SLFN12L, PAXIP1, LOC145783, SKAP1, AK4, PPM1D,
CDX1, MIS12, SCNN1G, OR2Z1, GPR83, LYSMD3, MAMDC2, NCBP1, TRIM33, ARIH1, KCTD5, MZT2B, ZDHHC7, FAIM, RAD23B, KCNMB4, TM2D3, POU4F2, ANKRD26P1, MCF2L2, ZNF835, ANKRD46, ERC1, MIR1272, MIR760,
ROCK1P1, PPP1CB, ACOXL, KLLN, DDX6, MTHFD2, MIMS1, CRHR2, MIR4787, PBX3, PRDM4, DMXL2, HNRNPUL2-BSCL2, HDLBP, SFT2D2, PPCS, DDX43, LMX1B, MEGF9, ASIC4, TAMALIN, PAIP1, SF3B2, CDC25A, ALPP,
ITGB1BP1, NALF2, EIF4B, SNORA3B, LIPG, HNRNPL, FNTA, HASPIN, HMX3, RFPL3, GLRX5, PHYH, ALDOA, COQ8B, ETV3, VAMP1, SNORD34, ARFGEF3, CYP1B1, DNAI1, SOX14, SNORD44, MANEAL, PDZD8, PPP2R5E,
TBC1D5, SNX14, SUSD6, MMP25, THEM6, SETD3, TALDO1, VAMP5, CDKN2A, ANKRD33B, D2HGDH, AP3S2, PPM1G, KLHL18, SRSF6, TMEM9B, SKA3, PLEKHM2, NOL9, CASTOR3P, BMPR1A, SHE, MFSD11, MIR3667HG, LONP1,
TRAM2, KAT2A, CNTLN, NRBP1, PSAT1, PDZRN4, PDSS2, SNORA24, ANKRD12, WDTC1, SCD5, B4GALNT2, CAV2, ADA, BDKRB2, GDF6, MRPL19, HOMER1, ALKBH4, SHFL, CRLF3, LOC100132215, VASH1, KAT6B, ACTR8,
SPAG5-AS1, GINS2, FKBP15, CHID1, MIR935, ARHGAP26, PASK, SCAP, TATDN1, SPG21, MYO1G, CH25H, RNF157, TEAD1, FBXO45, DDX46, CPLANE1, MAP4K4, DENND5B, KHDRBS1, ENDOD1, SV2C, CYP27A1, ELAVL1, TRAP1,
ENOPH1, PPM1L, KCNIP2, XTBD1, SEC61A2, JMJD1C, ITGB2, ADAMTS19, MIR199A1, NPR2, SEPTIN8, ANK1, LOC441601, TEDC2, SOX21, SUMO2, YY1AP1, CRIM1, SLC22A3, MIR135A1, PAQR3, TACR3, NANP, USP6NL, KCNQ5,
DGKG, PPP5C, MAGI1, SNCAIP, FABP3, EXT1, TEX22, ARHGAP10, EIF2AK2, MACO1, TRAPPC12, ZAR1L, TSSK1B, CYP2U1, SHLD2, MGAT2, LOC284632, RAB40B, SLC12A2, JPH2, ARID3B, FRRS1L, SAMD4A, LINC00471, ARHGEF10L,
B4GALT2, GP9, NOL7, ELOA, KLHL23, CEP76, MIR922, ZNF853, CRTC3, EPCIP-AS1, BRWD1, SRRM4, PMAIP1, HECTD4, RBPJL, RTN4RL2, CRACDL, GLCE, SYTL1, KCNG2, FAM89A, GJA3, FGF2, CDKN1B, PPM1E,
ZNF664-RFLNA, FOXE1, GLI1, SUSD5, FMN1, LOC100268168, MYH10, PTGDR, KRTAP12-4, C3orf80, SCARNA5, TMEM64, PHLDA1, MT1L, SELENOH, SPOCK2, PHF10, CNIH3, MAN1A2, CPEB3, ABI3, CASP3, NBEA, GRN, IL27RA,
RILPL2, ALG2, AKR7A2P1, KLHL22, ADRA1A, NUDCD3, GOLGA4, MGAT5, RAX, HARS2, SLC38A2, SLC26A6, TESC, ACOT2, SIK1, MIR1253, SLC47A1, LOC100507634, ADIPOR2, RNASE4, MIR18B, PTDSS1, SH3BGRL3, EPHA4, ZNF496,
ARSI, HCG18, DNAJC11, GCLC, TEX55, ASB13, VAMP3, GSTZ1, GDI1, INTS3, MFAP3L, COL25A1, RASA2, SLC8A3, DGCR6, MIR4440, PRDM2, SMOC2, CYB5R3, CINP, CYB5R1, CCSER1, UQCRC1, PRDX5, GNPNAT1,
ADORA1, SPATA22, SNORD11B, DDB1, CDR2, ABHD1, HPS3, CILP, SLC27A4, GAS1, COX6C, TMEM123, SRGAP1, PRXL2C, SNORD99, SENP3, SNORD96A, ATXN10, DPM1, ERRFI1, MBTD1, MAF, IL40, LOC283731, MAP6,
ZNF664, C5orf47, SAMD14, RAD51, FAM117A, SOS1, OLFML2B, CRMP1, KLHDC7B, FMNL1, ORAI3, SLC35E4, TASOR2, PTBP3, TLCD3A, USP46, EGFEM1P, SNORD138, MXD1, SUCLA2, SOCS4, TERF2, MIR106A, PIP4K2A, SLC25A13,
APBA2, PTP4A2, RBBP6, DYNLRB1, MYO1B, USP22, CASD1, HTR7P1, PRSS23, ADSL, CLIP2, POLH, SNORD104, SNORD116-5, REEP3, ECE2, DDIT4, PALM2AKAP2, SYT13, CIB2, EPHA6, MIR4723, GNG4, CCS, SPATA2,
ADK, OTOP1, PYGB, PAK2, PLEK2, CORT, FAM201A, ROMO1, MIR612, SVIL, RSPH1, ZNF440, LOC100131655, DERL1, LRRC1, ZBTB44, EGFR, MYCBPAP, RIBC2, SMARCC1, PPP2CA, ABCA17P, PAICS, GREB1L, GBGT1,
HIRIP3, MIR3162, MIR636, TSPAN32, DUSP14, ACTL8, ARFGEF1, WWC2-AS2, TRPV6, KCNIP4, AMZ2, UCN2, LYPD6, DBIL5P, PM20D2, NPDC1, CAPN7, KCNJ5, ST7L, MICAL3, NRG3, LAMC1, AQP2, PPOX, VEZF1,
ATF1, FAM110C, RPN1, AZI2, WNT7A, SLC66A1LP, FANK1, SYT17, RAB6A, PRTG, IFFO2, MALT1, SLC6A3, HIPK3, DBNL, KDM4B, SNORA54, DYNC2I2, PRELID3A, POM121L2, AKAP13, RBBP4, PHLDB3, GLS2, TUBB2B,
RFK, ACSL6, DNAJB6, SNORD91A, MRPS30, FZD8, RPP25, NKX2-6, RPL7, SGPP1, FXYD1, BAZ1B, RHOG, SIGMAR1, RBM6, USP24, TENT4B, UBN2, SLC22A20P, GIPR, MTMR4, SNORD56, SOWAHD, TP73, ZNF324B,
TGFA, OR7E12P, RIMS4, ERN1, DLST, FOS, ZBTB21, GNGT2, PGAM5, UBE2L3, H2BC1, WDR26, SUGCT, ANKIB1, ATG16L2, TOR1B, SPEN, MIR152, STARD9, INAVA, ATXN1L, CR1L, TMEM108, RUFY2, RAPGEF4,
PXMP4, ARPC2, SETD5, SNORA53, CDC14A, FEZF2, LRP11, FBXW11, RPS6KL1, TWIST1, SGK3, GPR135, CHMP2A, FRG1, MOSMO, SYT6, RAN, B4GALT5, TSPOAP1, ZPBP2, SENP6, GNAQ, PLCG2, POLG, GAD2,
CDC42EP4, MYBPC2, DUSP4, LOC389332, SNTB2, KIF9, TYMSOS, SHQ1, SLIT2, VDR, SORCS3, UST, SLC25A11, MIR1231, ATP1A1, RGS10, GAB1, MIR27A, EIF4EBP3, RAD17, CLDN4, TUBGCP4, CCDC144NL, MIR4519, INTS10,
LNPEP, CAMTA2, PMF1, SPTBN1, CTSD, SHISA6, ADAD2, MIR5047, HERC3, MAPK14, HUS1B, LRIG1, CSRP1, DPYSL3, GGA1, MDGA2, RB1CC1, C2CD4B, GTF2H5, MAN2B1, SH3RF1, MIR18A, GALNT13, ZNF878, NELFB,
GPR137C, ANKRD17, PWWP2A, TBC1D8, ROCK2, SYT9, TNNT1, TECPR1, TDRD7, NRROS, EHD4, CARTPT, PGM1, TXNL4A, PSMD11, GEMIN5, BMP7, M6PR, FHIP2B, MEX3C, MIR20A, FLJ33534, TOX, GSR, PRCP,
PHF23, CSPG4, SERP1, C1QL2, CBLN1, PALB2, ZNF804B, MIR4476, HAPSTR1, RBM24, RAB42, NFE2L3, FUCA1, RNF170, MIR373, RNF217-AS1, ASRGL1, ARHGEF4, SNORA70, HNRNPUL2, JAK2, MIR193A, SERPINA10, ZNF282, RNF5P1,
ITGA6, PCM1, SNX9, HOMER2, ISM1, ALDH1A3, NMUR2, MGST3, CAPZA1, DUSP2, FOXO3, PEX6, C1orf216, DHX9, OPRK1, ZNF805, SNORD52, TM2D2, NT5M, THAP10, BATF3, TCP1, LPIN1, FIS1, SPDYC,
NR2C1, IRAK2, MIR3944, MIR4783, ART3, HSF4, MLXIP, LOC100128398, HECTD2, SNORD41, OTX2, USP43, C18orf63, MPHOSPH9, HSPB2, DCP1A, GPR139, CARINH, GPR25, KLHL24, LOC100507373, CSTF2T, TRA2B, C1orf174, ARHGAP22,
SLMO2-ATP5E, CEBPZ, USP15, WDR83, BMP3, SIX4, ABLIM2, SYNJ1, SCN8A, ZNF627, MVB12A, CEACAM8, YWHAE, PTPN11, IPPK, P2RY6, L3MBTL4, CYGB, LRRC8B, C11orf68, P3H1, KLF5, RGS6, KLHL42, SNORA50C,
AQP11, CCNJ, RNF168, MAP3K5, NSMCE4A, SMIM11, S1PR2, TMEM132B, CADPS, STAT3, SCAF11, LMAN1, KBTBD4, BASP1-AS1, HEATR5B, MIR23AHG, KRI1, PANK1, WIF1, BARHL2, TAC4, ANKRD13C, MIR208A, PIGN, ANKH,
ESCO1, STX1B, DACT1, GTF2A2, B3GNT2, PKP2, TM4SF19, NDRG4, CTNS, NKAIN3, TBC1D1, ESRP1, UCHL5, LTV1, STAT5A, COMMD10, LRRC58, GOLGA2, TRAF5, GABPA, ADGRA2, MTERF3
